# positive regulation of translational elongation

Organism: Canis lupus familiaris
Source: Gene Ontology annotations
Aspect: biological process
Evidence codes: IEA electronic annotation

Any process that activates or increases the frequency, rate or extent of translational elongation.

Genes annotated directly (3):
- USP16 (ubiquitin specific peptidase 16): involved in, IEA
- EIF5A (eukaryotic translation initiation factor 5A): involved in, IEA
- EIF5A2 (eukaryotic translation initiation factor 5A2): involved in, IEA

Further genes annotated to more specific terms (1):
SMYD5

Identifier: GO:0045901
Synonyms: up regulation of translational elongation; up-regulation of translational elongation; upregulation of translational elongation
Parent terms: is a regulation of translational elongation; is a positive regulation of translation
Regulates: positively regulates translational elongation
Child terms with annotated genes: positive regulation of cytoplasmic translational elongation (1)
